# Obstructive sleep apnea (HP:0002870)

Organism: Homo sapiens
Source: Enrichr library Human Phenotype Ontology
Set type: genes associated with a phenotype
Resource: http://www.human-phenotype-ontology.org/

Genes (9):
- SKI (SKI proto-oncogene)
- CREBBP (CREB binding lysine acetyltransferase)
- IDS (iduronate 2-sulfatase)
- NFIX (nuclear factor I X)
- IDUA (alpha-L-iduronidase)
- AHDC1 (AT-hook DNA binding motif containing 1)
- TRPV4 (transient receptor potential cation channel subfamily V member 4)
- HRAS (HRas proto-oncogene, GTPase)
- DNA2 (DNA replication helicase/nuclease 2)
